Pathway Commons Protein-Protein Interactions
Organism: Homo sapiens
Source: Harmonizome
Protein-protein interactions from low-throughput or high-throughput studies aggregated by Pathway Commons from the following databases: Reactome, NCI Pathways, PhosphoSite, HumanCyc, HPRD, PANTHER, DIP, BioGRID, IntAct, BIND, Transfac, MiRTarBase, Drugbank, Recon X, Comparative Toxicogenomics Database, and KEGG

NKX2-3: GTF2A1L, SRF, ZNF212
  NK2 homeobox 3. This gene encodes a homeodomain-containing transcription factor. The encoded protein is a member of the NKX family of homeodomain transcription factors. Studies of similar proteins in mouse and rat have indicated a potential role in cellular differentiation.[provided by RefSeq, Mar 2010] (NCBI Entrez Gene Database, 159296)
SETD9: ELAVL1
  SET domain containing 9.  (NCBI Entrez Gene Database, 133383)
MARC2: UBC
  mitochondrial amidoxime reducing component 2.  (NCBI Entrez Gene Database, 54996)
CSF3: CSF3R, ELANE
  colony stimulating factor 3 (granulocyte). The protein encoded by this gene is a cytokine that controls the production, differentiation, and function of granulocytes. The active protein is found extracellularly. Alternatively spliced transcript variants have been described for this gene. [provided by RefSeq, May 2010] (NCBI Entrez Gene Database, 1440)
POU4F2: ESR1, MYC, TAF1
  POU class 4 homeobox 2. The protein encoded by this gene is a member of the POU-domain transcription factor family and may be involved in maintaining visual system neurons in the retina. The level of the encoded protein is also elevated in a majority of breast cancers, resulting in accelerated tumor growth. [provided by RefSeq, Sep 2011] (NCBI Entrez Gene Database, 5458)
CXCL16: APP, CXCR6, ELAVL1
  chemokine (C-X-C motif) ligand 16.  (NCBI Entrez Gene Database, 58191)
MAGIX: NRF1
  MAGI family member, X-linked.  (NCBI Entrez Gene Database, 79917)
SBF2: FOS, NRF1, PMS1, UBC
  SET binding factor 2. This gene encodes a pseudophosphatase and member of the myotubularin-related protein family. This gene maps within the CMT4B2 candidate region of chromosome 11p15 and mutations in this gene have been associated with Charcot-Marie-Tooth Disease, type 4B2. [provided by RefSeq, Jul 2008] (NCBI Entrez Gene Database, 81846)
CACTIN: HECW2, LST1, NELFE, RNPS1, UBC
  cactin, spliceosome C complex subunit.  (NCBI Entrez Gene Database, 58509)
C2orf42: ECT2, HNF4A, PAXIP1
  chromosome 2 open reading frame 42.  (NCBI Entrez Gene Database, 54980)
SKIDA1: ELAVL1
  SKI/DACH domain containing 1.  (NCBI Entrez Gene Database, 387640)
TTLL3: CDCA5
  tubulin tyrosine ligase-like family member 3.  (NCBI Entrez Gene Database, 26140)
HSPB6: BAG3, HSPB8, PRKACA, SNCA, YWHAG
  heat shock protein, alpha-crystallin-related, B6. This locus encodes a heat shock protein. The encoded protein likely plays a role in smooth muscle relaxation. [provided by RefSeq, Jan 2012] (NCBI Entrez Gene Database, 126393)
MNS1: EWSR1, KDM1A
  meiosis-specific nuclear structural 1. This gene encodes a protein highly similar to the mouse meiosis-specific nuclear structural 1 protein. The mouse protein was shown to be expressed at the pachytene stage during spermatogenesis and may function as a nuclear skeletal protein to regulate nuclear morphology during meiosis. [provided by RefSeq, Oct 2008] (NCBI Entrez Gene Database, 55329)
GPR137: HNF4A
  G protein-coupled receptor 137.  (NCBI Entrez Gene Database, 56834)
NMU: NMUR1, NMUR2, SNTA1
  neuromedin U.  (NCBI Entrez Gene Database, 10874)
NPFF: NPFFR1, NPFFR2, NPY, ZDHHC17
  neuropeptide FF-amide peptide precursor. FMFRamide-related protein precursor plays a role in the regulation of heart rate and blood pressure and the modulation of morphine-induced antinociception. FMRFAL encodes a preproprotein which is cleaved to form two active peptides with similar function. [provided by RefSeq, Jul 2008] (NCBI Entrez Gene Database, 8620)
SCG5: KHDRBS1, NR1H2, PCSK2, PSTPIP1, UBQLN4
  secretogranin V.  (NCBI Entrez Gene Database, 6447)
KIAA0556: NRF1, TBC1D4
  KIAA0556.  (NCBI Entrez Gene Database, 23247)
SWI5: NRF1, RAD51, SFR1
  SWI5 recombination repair homolog (yeast).  (NCBI Entrez Gene Database, 375757)
MYRIP: CAV1, GRB2, MYO7A, NCK1, PIK3R1, RAB27A
  myosin VIIA and Rab interacting protein.  (NCBI Entrez Gene Database, 25924)
SUSD3: APP
  sushi domain containing 3.  (NCBI Entrez Gene Database, 203328)
IGDCC3: FTL
  immunoglobulin superfamily, DCC subclass, member 3.  (NCBI Entrez Gene Database, 9543)
CASC1: BARD1, PPP1CA
  cancer susceptibility candidate 1.  (NCBI Entrez Gene Database, 55259)
ZNF652: CBFA2T2, CBFA2T3, FOS, NRF1, RUNX1T1
  zinc finger protein 652.  (NCBI Entrez Gene Database, 22834)
GAL: ELAVL1, GALR1, GALR2, GPR151
  galanin/GMAP prepropeptide. Galanin is small neuropeptide that functions as a cellular messenger within the central and peripheral nervous systems, modulating diverse physiologic functions (Mechenthaler, 2008 [PubMed 18500643]).[supplied by OMIM, Jan 2009] (NCBI Entrez Gene Database, 51083)
ISX: HSP90AA1, HSP90AB1, UBC
  intestine-specific homeobox. Homeobox genes encode DNA-binding proteins, many of which are thought to be involved in early embryonic development. Homeobox genes encode a DNA-binding domain of 60 to 63 amino acids referred to as the homeodomain. This gene is a member of the RAXLX homeobox gene family. [provided by RefSeq, Jul 2008] (NCBI Entrez Gene Database, 91464)
SLC7A6OS: HNF4A, UBC
  solute carrier family 7, member 6 opposite strand.  (NCBI Entrez Gene Database, 84138)
ISG20: UBC
  interferon stimulated exonuclease gene 20kDa.  (NCBI Entrez Gene Database, 3669)
C12orf43: TERF1, UBC
  chromosome 12 open reading frame 43.  (NCBI Entrez Gene Database, 64897)
